GO term: calcium ion transmembrane transport via low voltage-gated calcium channel
Species: Drosophila melanogaster
Database: Gene Ontology annotations
Description: A process in which a calcium ion is transported from one side of a membrane to the other by means of a low voltage-gated calcium channel.
Identifier: GO:0090676
Parent terms: is a calcium ion transmembrane transport
Aspect: biological process
Evidence codes: IDA direct assay

Genes annotated directly (1):
- Ca-alpha1T (Ca[2+]-channel protein alpha[[1]] subunit T): involved in, IDA PMID:26647714
